Relations of Homo sapiens THAP3 in curated interaction databases, through Pathway Commons

THAP3 interacts with ABT1 (BioGRID) [PMID 33961781]; APP (BioGRID) [PMID 21244100, 21832049]; BAG6 (IntAct) [PMID 32814053]; CASC3 (BioGRID) [PMID 33961781]; CCDC137 (BioGRID) [PMID 33961781]; CHAT (IntAct) [PMID 32814053]; CTCF (BioGRID) [PMID 33961781]; DDX24 (BioGRID) [PMID 33961781]; DNAJB6 (IntAct) [PMID 32814053]; DNALI1 (IntAct) [PMID 32814053]; ELAVL2 (BioGRID) [PMID 33961781]; EZR (IntAct) [PMID 32814053]; FGFR3 (IntAct) [PMID 32814053]; GNL2 (BioGRID) [PMID 33961781]; GOLGA2 (BioGRID) [PMID 33961781]; GRIN2C (IntAct) [PMID 32814053]; GTF2H4 (BioGRID) [PMID 33961781]; H1-6 (BioGRID) [PMID 33961781]; H2AC11 (BioGRID) [PMID 33961781]; H2AC13 (BioGRID) [PMID 33961781]; H2AC15 (BioGRID) [PMID 33961781]; H2AC16 (BioGRID) [PMID 33961781]; H2AC17 (BioGRID) [PMID 33961781]; HCFC1 (BioGRID) [PMID 20200153, 33961781]; HCFC2 (BioGRID) [PMID 33961781].
THAP3 interacts with KLF11 (IntAct) [PMID 32814053]; KRI1 (BioGRID) [PMID 33961781]; KRR1 (BioGRID) [PMID 33961781]; LARP1 (BioGRID) [PMID 33961781]; LARP1B (BioGRID) [PMID 33961781]; LSAMP (IntAct) [PMID 32814053]; LTBR (IntAct/BioGRID) [PMID 26186194, 28514442, 33961781]; MRPL27 (BioGRID) [PMID 33961781]; MRPL28 (BioGRID) [PMID 33961781]; MRPL9 (BioGRID) [PMID 33961781]; MRPS24 (BioGRID) [PMID 33961781]; MRPS26 (BioGRID) [PMID 33961781]; MRPS30 (BioGRID) [PMID 33961781]; MRPS7 (BioGRID) [PMID 33961781]; NDUFS1 (IntAct) [PMID 32814053]; NKRF (BioGRID) [PMID 33961781]; NOP16 (BioGRID) [PMID 33961781]; NOP53 (BioGRID) [PMID 33961781]; NUTF2 (IntAct/BioGRID) [PMID 32296183]; OGT (BioGRID) [PMID 20200153, 33961781]; OSBPL3 (BioGRID) [PMID 33961781]; P3H2 (BioGRID) [PMID 33961781]; PABPC4L (BioGRID) [PMID 33961781]; PKN1 (IntAct) [PMID 32814053]; POLR2A (IntAct) [PMID 32814053].
THAP3 interacts with PTX3 (BioGRID) [PMID 33961781]; RAC1 (IntAct) [PMID 32814053]; RBM19 (BioGRID) [PMID 33961781]; RIOX2 (BioGRID) [PMID 33961781]; RPL13 (BioGRID) [PMID 33961781]; RPL17 (BioGRID) [PMID 33961781]; RPL26L1 (BioGRID) [PMID 33961781]; RPL36AL (BioGRID) [PMID 33961781]; RPL8 (BioGRID) [PMID 33961781]; RPS10 (BioGRID) [PMID 33961781]; RPS15 (BioGRID) [PMID 33961781]; RPS27A (BioGRID) [PMID 33961781]; RPS3 (BioGRID) [PMID 33961781]; RPS5 (BioGRID) [PMID 33961781]; RSL1D1 (BioGRID) [PMID 33961781]; SIRT1 (BioGRID) [PMID 33961781]; SNRPB (IntAct) [PMID 32814053]; SPTBN1 (BioGRID) [PMID 21866423]; SRSF12 (BioGRID) [PMID 33961781]; TARDBP (IntAct) [PMID 32814053]; THAP11 (BioGRID) [PMID 33961781]; TRIM25 (BioGRID) [PMID 29117863]; TRIM55 (BioGRID) [PMID 31391242]; TRIM63 (BioGRID) [PMID 31391242]; TRIM71 (BioGRID) [PMID 33961781].
THAP3 interacts with TSPYL2 (BioGRID) [PMID 33961781]; TYR (IntAct) [PMID 32814053]; UBL5 (IntAct/BioGRID) [PMID 32296183]; UBQLN1 (IntAct) [PMID 32814053]; UPF1 (BioGRID) [PMID 33961781]; UQCRB (IntAct) [PMID 32814053]; UQCRC1 (IntAct) [PMID 32814053]; VBP1 (IntAct) [PMID 32814053]; YBX1 (BioGRID) [PMID 33961781]; YBX3 (BioGRID) [PMID 33961781]; ZC3HAV1 (BioGRID) [PMID 33961781]; ZCCHC3 (BioGRID) [PMID 33961781]; ZNF16 (BioGRID) [PMID 33961781]; ZNF184 (BioGRID) [PMID 33961781]; ZNF70 (BioGRID) [PMID 33961781].